Organism: Mus musculus (genes given as human orthologs)
Source: Harmonizome dataset Allen Brain Atlas Adult Mouse Brain Tissue Gene Expression Profiles
Set type: tissue
Association: gene-tissue associations by differential expression of gene across tissues
Measurement: gene expression by in situ hybridization

High expression (1176):
SLC25A25, SPOPL, GALNT12, PTPRT, ZNF408, PRSS38, ACTA1, JKAMP, KAT8, PPP2R1B, ARMC10, RPH3AL, GUCY1A2, MRPL46, GTF2B, IHO1, PLK1, PIGW, TMOD3, REEP5, CCT2, SCRIB, MTAP, FGF13, ANGPTL1,
PARVB, DCN, NLRP2, LOC100129361, SACK1H, EIF3F, MDGA1, CLYBL, AQR, UBQLNL, MTF2, DISP2, AURKA, BMPR2, MRNIP, TWNK, STC1, LOXL3, TRAK1, PLA2G10, RAN, HDHD3, GSR, AJUBA, HOXD4,
B4GALNT3, SLC38A9, ERAP1, AURKB, ZC3H6, ACTC1, LIG3, ELMOD3, GAB3, SMTNL2, TRAPPC1, PCYT1A, PNPLA7, NDUFAF2, CLTA, MED8, ALG2, NPC1L1, EIF4G2, SNX8, NUDCD1, AGPAT3, MAP3K20, CNIH3, BEX3,
STARD4, MDC1, POLR2B, FOXI1, HOXB13, FIG4, SELENOV, MUS81, ARID1B, VDAC3, DNAJC3, ZMYND8, GPR26, CTBP1, ITFG1, F7, GNAT1, BRAP, ABCB11, TMEM201, EEF1A1, TTC27, ALOX5, GNG11, KLHL15,
BMPR1B, ECSIT, EIF5, SDR16C5, ELF4, ACOT8, EXOG, GPSM3, ENTREP1, SLC35B2, CIMAP1A, NOC3L, ITGA11, LCMT2, C1orf210, ZNF76, KRT32, AVL9, EIF3D, TRAF5, GPR37, ABCC2, H1-8, NIPAL4, NRCAM,
NUDT22, CCKAR, TTC34, PLLP, PALB2, BTBD1, ADCY3, MCM9, PEX5L, CD300LG, RBM3, GDF15, CD5, ABTB2, NEURL4, SHOX2, SNAP91, CNDP1, TMF1, LSM14B, FMC1, OVCA2, MKI67, CDKN2B, TMEM114,
PTPN18, PDE4B, UBA3, RTKN2, LDLR, CRH, FUT4, DPYSL4, TSSC4, APBB2, HSF4, SLC25A31, POU2F1, PPP1R11, PYCR3, PPP1R3A, GALNT15, MCRIP2, FAM170A, SPACA3, PAM16, G6PD, BAZ2B, CEPT1, CSTB,
SNRPD2, TENT5D, IL20RA, SPRR1A, BIN1, COPA, MAN1B1, ARHGAP44, RTKN, TCFL5, DENND5A, LHX5, ZFYVE16, COPS5, C11orf58, C3orf38, CHURC1, SINHCAF, EGLN3, CCT8, KCNG1, INSIG1, GUK1, CCDC66, MDK,
RUSC2, L3HYPDH, ATF4, SGK2, TMC2, GP2, TSC22D1, GPR45, DNMT3B, TLE6, TSHZ2, SCNN1G, ZC2HC1C, DIP2A, ANO2, ACSL1, HLX, PNPT1, FXR1, FADS3, APC2, TAF13, LHX4, CXCL16, C2orf42,
HDAC9, XCL1, HS3ST1, CCDC61, GCNT3, PLA2G6, GFI1B, UBE2O, BMP5, RUNX1, ATP5F1A, TOP2A, GJD2, OGFOD3, UBE2V2, SPEN, MCRS1, CABP2, ADIPOR2, RGS19, SLCO3A1, FRRS1, GPATCH8, GDAP2, ANKRD28,
SACK1E, CTSW, GAL3ST4, TIMM22, YWHAB, EIF4G1, NFE2L2, RARA, RANBP1, EIF4ENIF1, PREP, BBC3, CCL3L3, NALF1, IQSEC3, AIF1, PTPRCAP, PARPBP, EMD, MAP4K5, FRMD4A, FGFR2, MSMO1, SDR39U1, RPS6,
MDM4, GAB2, TSPYL5, CPSF2, CPA5, WEE2, TEFM, BPNT2, SLC39A9, BACH2, RABEP2, TMEM163, KRT26, ERMP1, SIN3A, PGF, PCSK7, GABPB2, CRLF2, SNX22, UTP6, YWHAH, DENND3, TSHB, WASHC5,
NAA60, NSMCE1, SEPTIN7, CREB3L1, PEAR1, CERT1, NDNF, ANKRD55, C3orf52, HMGCS2, DGKE, ZNRD2, NCDN, UNC5B, DMWD, NTRK3, TTLL9, TMEM150C, EFHD1, THUMPD2, GJB5, WNT2B, GMFB, CCDC47, SNCG,
ADM, LGSN, MED4, IGSF3, DRAM2, CIMAP1D, TOR1AIP2, KANK1, KRTCAP2, THOC5, EEA1, LMO2, MMAA, DNAH11, FSD1, PAFAH1B1, SLC5A1, PKIG, TCHP, LRRIQ4, PLD2, DDX39A, NDUFAF1, ETAA1, GATA2,
SLC16A5, ADAMTSL2, SPATA20, ZNF750, IFT54, ATP5PB, PIP5K1B, MAEA, SRPRB, CENPK, ME1, DYNC1LI2, ASB2, TAGLN3, ERAS, SRD5A3, TLK2, SH3BGRL2, MYB, MARCHF5, ACSM5, ATP6V1B2, NECAB2, TTC9, RRAGC,
LIG1, NDUFS8, ESS2, FAM193A, SLC35H1, TRIP13, GNPNAT1, PCSK4, BACE1, ARID1A, EDIL3, TXN, TESK1, IRAK1, POU4F3, PTDSS1, MARCHF8, PSMB6, TMEM169, ATRAID, ATPSCKMT, C10orf90, BRMS1L, ALX1, MGAT5B,
CSDE1, SEMA3C, OAZ2, SFN, POU4F1, NFKBIE, FAM217B, ADRA1D, DHRS13, OSGIN1, VDAC1, NCOA4, ZNF503, NDUFA2, LRRC8E, ATP1B4, GPER1, EEF2, TRPV1, SCEL, DSE, FKTN, ETV3, SPMAP2, SDHD,
NFAM1, KXD1, ADAMTS16, PIH1D1, KCNK13, ATP6V0A1, CLASP2, EEFSEC, UPK1B, SERPINF1, GAS1, RASGRP3, EPS15L1, SLC15A3, RAX, LDHD, SLC16A10, DENND2C, LRP11, NUP133, CSPP1, FAM124B, WASHC1, PATL2, SLCO6A1,
PPP1R7, PTPMT1, H3C8, UBASH3A, KREMEN2, SLC10A5, TMED5, BCAP31, AQP9, APP, TADA2B, CRK, LIPI, ATP11A, LAMP1, TRMT112, CRADD, NME5, PLAAT3, PITPNM3, SCARB1, SYT8, NUBPL, SPRED2, COP1,
ELP3, VPS37B, RPL14, CNBD2, NDRG3, ATP9B, KIFC1, MSH6, REM1, CCDC177, UTP15, FBXO28, KANK3, FAM120A, MAP2K2, SLC26A5, NOX1, RAB11FIP5, CYTIP, ITGAE, COX6A1, PLK3, VPS26C, GPR82, STAT5A,
NDUFB2, SMU1, MPZL2, CLDN12, LYRM9, TULP4, MCCC1, POLR3A, ITGB1BP1, ACTA2, WNT1, MLXIPL, YWHAG, CATSPERB, DNMBP, SPATA22, BTD, MAST4, STX17, MOB3B, LRRC8A, DNAJB7, ELOVL1, SUPT3H, GTSE1,
SFRP4, ACP6, SFRP1, EPHA8, ARHGDIG, PNMA5, ARL8A, GRIN3B, APLNR, ARRDC2, RIMOC1, GCNT2, SKP2, THY1, IQCF1, HOXC9, TRAPPC5, TMEM202, UTP3, OXSR1, BIN3, SGSM3, PIK3C3, HEXA, PRDM9,
RIMS4, SMIM14, RPUSD4, CEP162, MORF4L1, TMPRSS5, PTK7, NME1, UBE3A, DRC10, GPR150, ZMAT3, RNF20, GJB1, CDC5L, SLC10A6, PPP6R3, PPIL1, CHGA, MRPL22, GABRP, ATG16L1, CCDC32, RELA, IL12RB1,
HMBOX1, CNTD1, NXPE3, LRMDA, ADAM19, PCBP3, GTF2A2, ZNF786, PSMD13, CXCL3, WDR41, ZC3HAV1L, ZC3H12C, OPTN, YPEL4, RAP2C, SELENOI, CDC16, CCNH, TIGD4, AWAT1, ABCA4, LGR5, GPRIN2, MYOT,
CMSS1, EPB41L3, DTX1, SIRT2, TEX55, QPRT, LPAR3, VEGFB, VAPB, FGF19, RAB20, M6PR, FRS3, NOL7, CASP8AP2, CD5L, SLC38A2, LRRC10B, SOS1, BTF3L4, CENPP, TAAR2, ATP13A2, COX7B, UCKL1,
ORC3, DERL3, TPH2, TPPP3, KCP, KIF13B, ADHFE1, IP6K1, TMEFF1, DMBT1, AIFM2, KCNE2, TMEM11, PDK3, GABRG1, HNF1B, STAC, CCNDBP1, ZNF251, BARX2, CSK, SSPOP, FJX1, SLC68A1, POLR1C,
KLHL14, ESD, ESPL1, BLVRA, PRDM14, GIMAP4, GNAS, MTCL3, YARS1, PSMD14, APBB3, HOXD9, TMEM250, SULT4A1, CPAP, GABRA6, SMURF2, CASS4, GRN, RHOA, ART3, RYR3, PTF1A, UBE2G2, PARN,
PLA2G4A, GFRA3, DBT, SH2D3C, MYO1H, VRTN, ODF2L, ANKS1A, KCNJ8, PTGDR2, CFAP418, SLC6A9, TMEM160, DRC2, KLC4, SCN9A, FDPS, SIGLEC9, HAX1, C1QTNF9B, STAT3, PDCD6, HOXD3, RIDA, TTF2,
TFCP2, SHISAL2B, USP33, GBE1, CCL19, TASL, SPDL1, MAML3, GOLGB1, PDE6D, SAMSN1, TEX28, CD109, CAMSAP3, HTR2A, METTL26, SERINC5, MR1, PLA1A, PATZ1, NDUFA1, PHKB, OLIG2, KCNA3, CCDC34,
SLC25A27, LAP3, MCM3, GAB1, GPR171, FRMPD1, FIGNL1, PTX4, MED31, ITGA3, COPB2, HOXA4, PLEKHM1, APOM, SLC26A8, SLC25A39, PIGP, MAGEA11, CEP120, SAXO1, CRTAC1, PGLYRP1, MT-ND3, PRMT7, PHF20,
SLC25A37, TFPI, VAPA, TCEANC2, SGPP1, CD80, ADGRL2, CADM4, ZFP41, WT1, PCYOX1, ARF4, MMP15, JUND, TAS2R1, LRRC15, TTC39A, KCNA6, CFAP20, HAPLN2, SETBP1, BOC, PCGF3, ZSWIM2, PIF1,
VCP, TNS2, ARHGEF10, KCNJ12, GLT1D1, TMLHE, APC, TBC1D8B, KRT35, PHB1, MTFP1, EVPL, FGGY, SLF1, MYH13, ASB1, PDCL, ABHD11, CRYAB, MC3R, MRPL39, PLEKHS1, IGF2R, ABCA2, TAF1D,
GEMIN5, MLLT11, SYNGR3, RASSF2, BIVM, PARD6G, CHMP1A, ATRX, ASAH2, SPOCK2, ZNF664, TROAP, MSTO1, PSMA6, IQCK, ACSL4, TAFAZZIN, PLXNA3, BOP1, HLF, MFSD12, TSC22D4, ABHD14A, EDEM1, FRMD4B,
DIS3L, EMILIN3, XKR5, ACSM4, FBXW8, CNTN1, TMBIM1, ZNF358, SNRNP35, PTPN20, KLHL34, LAG3, CLASP1, GATAD1, TAT, MOK, EIF4A3, ANTKMT, LTN1, FAM174A, RAB29, ELAC2, DNAJB12, MICU2, COL22A1,
PPP1CA, SLC2A5, FAM170B, SLC34A1, SEZ6L2, C1QBP, CAPN3, PHAX, PDPN, MPZ, ACADS, KLHL24, VAMP1, FBXO36, TBX21, FGB, NME2, OR2T6, GJA8, PCF11, CDC42EP5, SKA1, GBA1, KLHL12, RAB3GAP1,
MOCS2, GRAMD2B, TUBE1, THOC2, OR52D1, B3GNT8, DPH2, DPF2, JARID2, SH3PXD2B, GREB1L, PADI1, P2RX3, ABHD10, KIF3A, DPY19L2, NFATC2IP, BPIFA3, CKAP2L, MON1A, SLURP1, TXNDC8, ANLN, ATP2A2, UBR4,
MIX23, COPS6, LAX1, SLC22A3, MOB3A, ZNF628, MBD4, BAZ2A, HOXA9, SCTR, COPS9, TPR, IRF9, CHEK2, HARS2, ODR4, TMT1A, MEA1, RUFY4, C16orf78, TNFRSF21, ZNF438, CHP1, PELO, PPCS,
KIF23, MYO1D, CLDN11, HSP90AB1, ST8SIA4, TRIM63, LPIN1, VCPIP1, TAS2R38, HGH1, CLDND2, HES6, MFSD6, GJA5, PCDHA13, AHCTF1, MEIS3, MRPL19, TMEM63A, ACLY, RNF166, MMP11, VEPH1, DHRS9, SLC51A,
TIMD4, YWHAQ, FAM149A, ALG9, MRPL32, FCER1A, KANSL2, UCN3, CAST, ESF1, ADAMTS10, SFRP2, AKAP6, RPF1, EPS8L3, SLC25A3, SMOC2, STXBP1, HACD1, VPREB3, SLC35F6, PLIN4, CBR3, ZBTB48, ATP6V1A,
PNRC1, XYLT2, MTF1, NR1H3, OSCP1, TGM4, NDUFA8, TBC1D31, LRWD1, THTPA, GTF3C5, PRKRA, CTF1, TBC1D19, USP49, PREB, IDE, ADI1, CHODL, SYCP3, ATP6V1B1, NODAL, SLC22A13, MYC, KIAA2013,
CIAO1, DNAJA1, FA2H, MGST3, CEP164, TEDC2, AQP5, CATSPER1, HAUS4, AP3B1, WDTC1, FAM20C, DLX5, PMEL, ABCD4, FAM217A, STAT4, ADGRG4, MPND, EIF3G, ENO1, IRAK3, PPARG, CYP11A1, PKD2L2,
CHLSN, MORC3, ATG12, LOC101929327, HMCES, CD164, FOLR2, SEPTIN4, ABCA3, TRMT11, ANKRD33, TEX10, KCNJ16, PEX26, ARHGEF40, HCCS, DNMT3A, CDC42BPG, GBP7, GSX2, NUCB1, SLC35F3, MLC1, WDR81, EXOSC3,
YPEL5, KIF1A, LRRC34, SCUBE2, LY75, UNC93A, AGTR1, USO1, ASB6, CD48, LMX1B, USP54, ACSS2, DAXX, COQ9, ADTRP, NAPG, RSRC1, HSPB7, ATP5MC3, DCTD, SLC25A17, LONP2, GBP3, GNG7,
ASPA, FBXL9P, MCOLN3, GFER, MPP4, OOSP2, SLC25A35, TMPRSS11F, BLTP2, ANKIB1, LSM4, CEP57, PRPS1L1, GK, DOK4, UQCR10, RRAS, MYOM2, RAB26, REPS1, ANKRD35, APOL6, STK3, RBM19, TRAPPC2,
C10orf88, TMUB2, RAG2, NUDT21, SLC27A4, MSH5, DCT, FAM209B, OXA1L, SZT2, MTCH1, TTLL12, WDHD1, SLC22A23, SNRNP40, LETMD1, C1orf53, PKNOX1, LAMTOR4, MAPK9, AGRN, LBX1, B4GALNT2, LTF, PRPH2,
LOC101929469, SRXN1, OR13A1, SYPL1, PADI2, SLC6A14, EIF1B, LVRN, CYP26B1, CRAT, RBM4B, BTBD3, WNT8B, METTL14, HEMK2, HPS3, RSPO3, CCDC181, RNF151, SNF8, HMGA1, IFNGR1, HSCB, BIRC5, NEFL,
KRTAP15-1, ZDHHC9, STARD10, LRP2BP, NSUN6, AGO2, AHNAK2, CRABP1, FGL2, PLD5, EMILIN2, CRP, GOT2, PTGR2, ZNF286A, VAX1, CD1D, TMC4, RCL1, GNAZ, PLP1, KMT2B, APBA1, ELOVL4, TMEM41B,
FAM171A2

Low expression (428):
FBXO4, NARF, SETD3, CENPE, KCTD13, CHRDL1, TOR3A, KCNK4, TMEM167B, LARGE2, TACC3, GRK4, TBC1D10A, PGLS, NIBAN2, CTPS2, CSRP2, CSPG4, UBTD1, ELP6, SLC38A11, PLAGL1, ARMCX1, MRC1, CNTROB,
GFRA2, ARHGDIB, C5AR2, PAPSS2, CREB3L4, EEPD1, IGFBP4, GRIK2, EMILIN1, THBS1, POLA2, SMIM24, FAM133B, OSBPL2, TMEM222, AGBL5, EDNRB, PCDHGA5, ENPP1, CIRBP, ARHGAP9, CCDC60, EFHC1, PRRT4, MTA2,
FAM161B, OXGR1, CTDSPL2, CTSA, ZNF692, MAP10, SIGLECL1, VWA3B, E2F7, ANKRD26, KIF3B, ELL, AMZ2, POGK, GNAI2, CCDC166, FBXO21, CABP5, HOXC10, CFAP44, LDB2, FGFR4, ASGR2, EIF3C, SLC26A11,
UNC13B, B9D2, LRRC2, UACA, HACL1, CHL1, PSMC3IP, OOEP, PSORS1C2, CD300E, BRI3BP, MAFF, SIKE1, CCDC9, NAA35, CTXN1, GPR34, MMP28, GAPVD1, SRRT, FZD7, LCAT, SDC3, GDAP1L1, TUBGCP2,
SELENOS, GIMAP6, TIA1, RAI2, EXT2, TRIM17, PSD3, RGS13, SPTBN4, NOBOX, ARMCX6, TTC28, SLC7A11, KCNK16, MATR3, INTS6, HSD17B12, ZNF445, CALR, DCTN5, CLBA1, KCNJ1, EGR3, RAPGEFL1, MNT,
IFNLR1, MED13L, EXOC3L4, DGKH, SH2D5, SMARCAD1, KY, XRCC1, MFAP3, PIP5K1C, MICOS13, CDK5R2, TFEB, PBXIP1, ETV4, CMKLR1, HNRNPU, LIN28A, DEF8, KCNIP3, GXYLT1, BCL2L14, HSPE1, PTPN13, DOCK6,
DCHS1, CREB3L2, HEBP1, CHRNE, FAM81A, MEGF6, PLAT, METTL25B, MRPS17, MND1, TP53I11, ZNF426, NUSAP1, ASRGL1, GSG1L, BKGD, PHC2, RBM12, CYP2C8, CPPED1, TIMMDC1, KPNA6, NDUFA5, DERL1, MRTFB,
CARD6, CDCP2, DNAI4, LRRC56, RHOT2, TTC23L, NR2F1, ITM2C, WIPI1, RPE, PRKCG, VPS9D1, PTN, TARDBP, GUF1, KCNC1, NNAT, SENP6, VOPP1, RPL22, BCAP29, RAC1, TPK1, LYSMD4, RBM8A,
ELAPOR1, OR14J1, GGA1, SERPINF2, ATF7IP, NAV2, PPIF, SEC13, SLC35G6, PELP1, MAZ, EHHADH, TMEM267, FAM167B, B2M, MED30, MRPL38, KCTD11, SSUH2, TREH, GIT2, MON1B, C1QTNF4, RASSF10, MPHOSPH6,
ETF1, ERRFI1, CASZ1, CA5A, NTMT1, RNF145, AFG2A, PCBP4, SESN2, TSNAXIP1, TPGS1, CCDC51, GPX8, CD6, MYOC, EXOC3, NOP14, BBS9, ARFGAP1, GNB1, CYB561, CPT1B, CFAP90, MMP12, TMEM82,
CCDC73, BRINP1, WHR1, BLK, FMOD, ORC4, RPTOR, CD79A, ANKRD53, PRCC, OTUD6B, GRIA2, ABCA8, PFKP, ELK4, SACK1G, SPON1, RRH, ACOT9, ANKRD27, HVCN1, GTF2A1L, AEBP2, CDC40, MXRA8,
RSL1D1, TMEM86A, SERINC1, CFAP45, CUL3, RNF133, ST8SIA2, MRPS16, CES3, PDZD8, NUDT3, CDK5RAP3, LRRK1, INTS13, TMBIM6, DNAJB8, PUM2, MARK3, COL1A1, LRRC38, MRPL16, DARS2, ARL13B, SLC46A3, TMEM47,
KCTD4, DNAJA3, UBL7, NHERF1, CEMIP, TIAL1, MPLKIP, CFAP410, NUDT2, SAMD14, C9orf78, FLOT1, LAMC3, TGM1, KIRREL1, CYTH1, AVEN, ANAPC1, ACOT2, HNRNPDL, TOE1, ECE1, U2AF2, PTPRZ1, RSL24D1,
LBH, BRK1, MAIP1, MLLT1, CARF, IGFBP2, TASOR, PABIR1, PIK3R2, DNAJC28, MIF4GD, MARCHF9, TMEM150A, PAX3, GON4L, CHTF8, MCCC2, VSIG4, DAPP1, TMEM17, TRANK1, CHRND, ETV1, TBPL2, TECRL,
BZW1, PKD2, RNF135, LCN8, ZBTB43, PDHB, CACNG3, LHPP, OCEL1, GAL3ST2, KIF27, IRX6, DYNLT1, ST3GAL2, VPS37D, PDK1, LCN2, B3GAT1, PER2, RICTOR, MAPKAPK5, CARS1, KCTD12, RIC1, OAF,
KLF14, CXXC1, PRR16, PPA2, PIGS, TBCB, PCDH10, TEX35, SLC35C1, ZCCHC9, SLFN12L, CTU1, TMEM88, TOGARAM2, UBR7, MRPL40, TMEM174, AHR, MED17, CYSLTR2, ARPC5L, CD151, MSX2, LTV1, ZC3H12D,
PREX1, GATD1, NPC2, ADRA2C, MINDY2, ATP4B, SUZ12, CROCC, IL12RB2, SPRY2, MPP2, TMIE, RRS1, PARP6, SLC27A1, CABCOCO1, GTF2F1, EIF3M, ALG8, SORCS3, EIF3E, CTC1, TAF4, ANK3, RRP7A,
MMADHC, PLEKHH2, POLR3D

Set: r9 part of gigantocellular reticular area
